Organism: Homo sapiens
Source: miEAA, NPInter mature

microRNAs (1):
hsa-miR-16-1-3p

microRNA set: GNAL
